Organism: Rattus norvegicus
Source: Alliance of Genome Resources disease annotations
Evidence codes: IEA electronic annotation

Associated genes (1):
- Cd44 (CD44 molecule): marker via orthology, IEA based on CD44 (Hsa)

Disease: Krukenberg carcinoma
An ovary epithelial cancer that is a metastatic signet-ring cell carcinoma, which spreads to the ovary from gastric tissue.
Identifier: DOID:9597
Synonyms: Krukenberg's tumor; Krukenberg neoplasm; Krukenbergs tumor; Krukenberg tumor
Parent terms: is a ovary epithelial cancer; is a signet ring cell adenocarcinoma
